Transcription factor: ZNF536 (zinc finger protein 536)
Species: Homo sapiens
Database: ChEA3 tissue library, other lower GI
Content: genes co-expressed with the factor in samples of this tissue

Co-expressed genes (300):
GNG2, HHIP, ZNF608, FOXL1, CXXC4, SCN3A, ASXL3, PRKG1, PRDM11, TLN2, CLVS2, ISL2, CHL1, BRINP3, MYCN, FSTL5, ZFTA, TRIL, IRF2BP2, VSTM2A, NCAM1, ITGA9, FOXP2, FER1L6, TOX,
SCN9A, CHRM3, FRMD5, DMD, GPR63, CCND2, SEMA6A, SYT13, C1QTNF3-AMACR, LMX1A, LRRC7, ACVR2A, H2BC14, ATXN7L3B, ZFY, MEIS2, KCNN3, CDX1, RIMS1, BACH2, NEURL1B, NEFL, NEDD4L, DTX4, AGAP1,
KHDRBS2, CERS6, GFRA1, MYB, RFLNA, NPM1P8, CAVIN2, H2BC17, RPL23AP33, MEF2C, RSU1P3, SCG3, ADAMTSL1, PDE3A, ADGRL3, H2BC21, PTPRK, NPNT, ZNF154, TMEM200C, FOXA1, TRABD2B, TBC1D14, AC240274.1, ANO5,
NELL1, CASK, DYRK2, LMTK2, CDH1, FHL1, H2BC3, FOXN3, NAB1, EPB41, NKD1, SH3GL3, CDK5R2, WNT2B, ANK2, RIMS3, FAM184A, TTC6, EFR3B, STOX2, PEG10, DLGAP2, IGF2BP1, ANOS1, RP11-18B3.2,
H2BC10, SLITRK1, COL19A1, GPC3, MLEC, SCN7A, RBMS3, H2BC12, USP30, RP11-1036E20.7, CDH9, FZD7, NRK, CDK6, REEP1, CCDC85C, TENM1, NPY2R, EDIL3, MEOX2, OVOL1, SCN4A, CSNK2A1, C3orf70, H3C7,
PVALEF, PHB1P12, FOXC2, HMGN2P30, COLEC12, MTURN, INPP5A, EIF2S3, CNTN4, PDE5A, SEMA3D, RAB3C, LRRC8B, NBPF1, H2BC11, NCK2, POFUT1, WSCD2, SLC19A3, MYT1, PGCKA1, PDE1C, TMEM98, SH3BP1, ZNF462,
MALRD1, DMXL2, MYOM3, NOL4L, TCF21, KCNT2, DGAT2, NUDT3, SOX11, KANK4, KIAA0408, PHOX2B, BEND3, OR10AB1P, H2BC9, TPM1, XKR7, TUBA1B, ZNF710, NKX2-2, HS3ST5, CAMK4, IGFBPL1, SLC5A7, CTXND1,
RP1-152L7.5, TUBA1A, TIAM2, TGM4, KCTD16, CAPN9, DNMBP, SGCD, TTBK2, AC243790.1, CDR1, TSC22D2, GPC6, TSPEAR, COCH, ADRB3, H3C2, PRELID2, FUT4, ZKSCAN2, GHRL, PTPN9, ELAVL4, SPAG5, PGM5,
HAPSTR1, ZRANB1, SEPTIN14P12, CACNA1S, RAB27B, TTN, BCOR, GRIK4, FOXF2, GNRHR, MGAT2, RP1-161N10.1, TCP10L3, SATB2, NFATC3, KDM4A, GJA5, REP15, ZNF518A, H3C1, PTPRQ, MARCHF8, CDK2, BAALC, ZEB2,
PTENP1, GREP1, KCNN2, AF131215.1, CTD-2116N17.1, SNRK, MAB21L2, NUTM2D, YY1, CAPN3, LRRC37A15P, GLUD1, PPP1R12B, IRAG2, BDNF, MYCL, CHRNB2, GAB1, CH17-472G23.4, RP11-641C17.3, NPM1P43, SEMA4G, LCOR, YTHDF3, PKIA,
FAR2, CPSF1P1, LTA4H, H2BC18, MCTP2, SMAD1, DCP1A, DGKG, PRIM2, FBN2, KBTBD11, AKAP6, SPECC1L, FOXD3, GLYATL1, VIPR1, AC092835.2, CALM1, WIF1, GLYATL1P1, GNB4, GRIK3, NBPF3, ZNF512, RSPO2,
RNF185, TULP4, NUTM2A, ENPP7P14, SLITRK3, TAGLN3, GCOM1, IGF2BP3, PIEZO2, PNOC, KCNQ2, FIGNL2, USP10, RP11-777B9.5, NT5C1B, ZNF839P1, CADM3, PTMAP2, CTC-527H23.1, RNASE3, PARG, FAT1, ZNF322, NT5DC1, MYH2
